Organism: Arabidopsis thaliana
Source: Gene Ontology annotations
Aspect: biological process
Evidence codes: IBA biological aspect of ancestor; IEA electronic annotation; IMP mutant phenotype

Genes annotated directly (4):
- GAI (GRAS family transcription factor family protein): acts upstream of or within, IMP PMID:9237632
- TAP46 (2A phosphatase associated protein of 46 kD): involved in, IMP PMID:25399018
- GLB1: involved in, IEA; IBA
- FBH4 (basic helix-loop-helix (bHLH) DNA-binding superfamily protein): involved in, IMP PMID:33963081

Further genes annotated to more specific terms (1):
PLDEPSILON

GO term: regulation of nitrogen utilization
Any process that modulates the frequency, rate or extent of nitrogen utilization.
Identifier: GO:0006808
Parent terms: is a regulation of response to nutrient levels
Regulates: regulates nitrogen utilization
Child terms with annotated genes: positive regulation of nitrogen utilization (1)
